Disease: Gillespie syndrome
Species: Xenopus tropicalis
Database: Alliance of Genome Resources disease annotations
Description: A syndrome characterized by iris hypoplasia, congenital hypotonia, cerebellar hypoplasia, variably cognitive impairment, and ataxia that has material basis in heterozygous, homozygous, or compound heterozygous mutation in the ITPR1 gene on chromosome 3p26.1.
Identifier: DOID:0111578
Synonyms: aniridia, cerebellar ataxia, and mental deficiency; aniridia, cerebellar ataxia, and mental retardation; aniridia-cerebellar ataxia-intellectual disability syndrome; aniridia, cerebellar ataxia, mental deficiency; GLSP; partial aniridia-cerebellar ataxia-mental retardation
Parent terms: is a autosomal genetic disease; is a cerebellar ataxia; is a intellectual disability; is a aniridia; is a syndrome
Evidence codes: IEA electronic annotation

Associated genes (1):
- itpr1 (inositol 1,4,5-trisphosphate receptor type 1): implicated via orthology, IEA based on ITPR1 (Hsa)
